Organism: Homo sapiens
Source: DGIdb

Targets (4):
- IL2 (interleukin 2): TTD
- IL2RA (interleukin 2 receptor subunit alpha): TTD
- IL15RA (interleukin 15 receptor subunit alpha): TTD
- IL9 (interleukin 9): TTD

Compound: IL-2/9/15 GAMMA CHAIN RECEPTOR INHIBITOR BNZ-1
